Relations of Homo sapiens PLAGL2 in MSigDB transcription factor motif sets, through Pathway Commons

PLAGL2 has its expression controlled by AHR; CDX2; CEBPA; GATA1; GATA4; GATA6; GCM1; GTF3A; HMGA1; LEF1; MEF2A; MEIS1; MYOD1; NHLH1; NKX2-1; PAX4; PAX5; PITX2; POU3F1; PPARA; SP1; SP3; SPI1; TBP; TCF3.
PLAGL2 has its expression controlled by ZEB1; ZHX2.